# distal convoluted tubule

Organism: Mus musculus
Source: Alliance of Genome Resources curated wild-type expression
Aspect: anatomical structure

Genes expressed here (79):
- Ca15 (carbonic anhydrase 15): (TS26, RNA in situ); (TS28, RNA in situ)
- Cnnm2 (cyclin M2): (TS26, immunohistochemistry) PMID:28033128; (TS26, immunohistochemistry) PMID:33859252
- Prdx1 (peroxiredoxin 1): (TS26, RNA in situ)
- Lzts2 (leucine zipper, putative tumor suppressor 2): (TS28, immunohistochemistry) PMID:21949185
- Pvalb (parvalbumin): (TS28, immunohistochemistry) PMID:23451271
- Zfp91 (zinc finger protein 91): (TS27, RNA in situ)
- Hnf4a (hepatic nuclear factor 4, alpha): (TS28, RNA in situ); (TS27, RNA in situ) PMID:7873404
- Limk2 (LIM domain kinase 2): (TS28, immunohistochemistry) PMID:16399995
- Prdx5 (peroxiredoxin 5): (TS27, RNA in situ)
- Itga7 (integrin alpha 7): (TS28, RNA in situ)
- Sap18 (Sin3A-associated polypeptide 18): (TS27, RNA in situ)
- Lamb1 (laminin B1): (TS28, RNA in situ)
- Wnk1 (WNK lysine deficient protein kinase 1): (TS28, immunohistochemistry) PMID:23451271; (TS28, RNA in situ) PMID:23451271; 1 more
- Cd83 (CD83 antigen): (TS28, RNA in situ)
- Hmox2 (heme oxygenase 2): (TS26, immunohistochemistry) PMID:37480265
- Fxyd2 (FXYD domain-containing ion transport regulator 2): (TS26, RNA in situ); (TS28, RNA in situ)
- Aldh1l1 (aldehyde dehydrogenase 1 family, member L1): (TS28, RNA in situ) PMID:21386911; (TS28, RNA in situ)
- Clu (clusterin): (TS28, RNA in situ)
- Me3 (malic enzyme 3, NADP(+)-dependent, mitochondrial): (TS28, RNA in situ)
- Eda2r (ectodysplasin A2 receptor): (TS28, immunohistochemistry) PMID:40650197
- Mtor (mechanistic target of rapamycin kinase): (TS28, immunohistochemistry) PMID:35216141
- Spp1 (secreted phosphoprotein 1): (TS28, RNA in situ); (TS28, RNA in situ) PMID:18618131
- Cdh11 (cadherin 11): (TS28, RNA in situ)
- Klf9 (Kruppel-like transcription factor 9): (TS27, RNA in situ)
- Hnf1b (HNF1 homeobox B): (TS27, RNA in situ)
- Slc5a3 (solute carrier family 5 (inositol transporters), member 3): (TS28, RNA in situ)
- Itga8 (integrin alpha 8): (TS28, immunohistochemistry) PMID:40101650
- Enpp2 (ectonucleotide pyrophosphatase/phosphodiesterase 2): (TS26, RNA in situ)
- Zbtb7a (zinc finger and BTB domain containing 7a): (TS27, RNA in situ)
- Bmp7 (bone morphogenetic protein 7): (TS28, knock-in reporter) PMID:17943079
- Actc1 (actin, alpha, cardiac muscle 1): (TS28, RNA in situ)
- Tfap2b (transcription factor AP-2 beta): (TS27, RNA in situ)
- Dstyk (dual serine/threonine and tyrosine protein kinase): (TS28, immunohistochemistry) PMID:23862974; (TS28, immunohistochemistry) PMID:35216141
- Gtf2ird1 (general transcription factor II I repeat domain-containing 1): (TS28, knock-in reporter) PMID:17239664
- Gsn (gelsolin): (TS28, immunohistochemistry) PMID:9819354
- C1qbp (complement component 1, q subcomponent binding protein): (TS28, RNA in situ)
- Mt1 (metallothionein 1): (TS28, RNA in situ)
- Scnn1b (sodium channel, nonvoltage-gated 1 beta): (TS28, RNA in situ)
- Slc23a2 (solute carrier family 23 (nucleobase transporters), member 2): (TS26, immunohistochemistry) PMID:22990596; (TS25, immunohistochemistry) PMID:22990596
- Calb1 (calbindin 1): (TS28, immunohistochemistry) PMID:18618131; (TS28, immunohistochemistry) PMID:25664690
- Ccnd1 (cyclin D1): (TS28, RNA in situ)
- Dlst (dihydrolipoamide S-succinyltransferase): (TS28, RNA in situ)
- Pcdh9 (protocadherin 9): (TS28, immunohistochemistry) PMID:40650197
- Pou3f3 (POU domain, class 3, transcription factor 3): (TS27, RNA in situ)
- Slc12a1 (solute carrier family 12, member 1): (TS28, immunohistochemistry) PMID:21907141
- Trim44 (tripartite motif-containing 44): (TS27, RNA in situ)
- Hmox1 (heme oxygenase 1): (TS26, immunohistochemistry) PMID:37480265
- Cldn6 (claudin 6): (TS28, RNA in situ)
- Ube2k (ubiquitin-conjugating enzyme E2K): (TS28, immunohistochemistry) PMID:35216141
- S100g (S100 calcium binding protein G): (TS28, RNA in situ); (TS27, RNA in situ)
- Umod (uromodulin): (TS28, RNA in situ); (TS28, RNA in situ) PMID:18618131; 2 more
- Cdh1 (cadherin 1): (TS28, immunohistochemistry) PMID:25664690
- Lig1 (ligase I, DNA, ATP-dependent): (TS28, RNA in situ)
- Mapk3 (mitogen-activated protein kinase 3): (TS28, immunohistochemistry) PMID:35216141
- Atp6v1e1 (ATPase, H+ transporting, lysosomal V1 subunit E1): (TS26, RNA in situ)
- Tns1 (tensin 1): (TS28, immunohistochemistry) PMID:9087448
- Cgref1 (cell growth regulator with EF hand domain 1): (TS28, RNA in situ)
- Epha1 (Eph receptor A1): (TS28, RNA in situ) PMID:11519828
- Lmo4 (LIM domain only 4): (TS28, immunohistochemistry) PMID:15805422; (TS28, knock-in reporter) PMID:15805422
- Phpt1 (phosphohistidine phosphatase 1): (TS28, immunohistochemistry) PMID:19396692
- Pkd2 (polycystin 2, transient receptor potential cation channel): (TS28, immunohistochemistry) PMID:10409293
- Mapk1 (mitogen-activated protein kinase 1): (TS28, immunohistochemistry) PMID:35216141
- Fgfr1 (fibroblast growth factor receptor 1): (TS28, immunohistochemistry) PMID:35216141
- Fgfr2 (fibroblast growth factor receptor 2): (TS28, immunohistochemistry) PMID:35216141
- Stk39 (serine/threonine kinase 39): (TS28, immunohistochemistry) PMID:21907141
- Slc2a9 (solute carrier family 2 (facilitated glucose transporter), member 9): (TS28, RNA in situ)
- Tmprss2 (transmembrane protease, serine 2): (TS28, RNA in situ) PMID:11169526
- Vangl2 (VANGL planar cell polarity 2): (TS28, immunohistochemistry) PMID:40101650
- Slc12a3 (solute carrier family 12, member 3): (TS28, knock-in reporter) PMID:27582101; (TS26, immunohistochemistry) PMID:29449453; 3 more
- Clcnka (chloride channel, voltage-sensitive Ka): (TS26, RNA in situ)
- Tnnc1 (troponin C, cardiac/slow skeletal): (TS28, RNA in situ); (TS26, RNA in situ)
- Traf7 (TNF receptor-associated factor 7): (TS28, immunohistochemistry) PMID:40650197
- Slc8a1 (solute carrier family 8 (sodium/calcium exchanger), member 1): (TS28, RNA in situ)
- Adamts4 (ADAM metallopeptidase with thrombospondin type 1 motif 4): (TS28, immunohistochemistry) PMID:21584905; (TS27, immunohistochemistry) PMID:21584905
- Rorc (RAR-related orphan receptor gamma): (TS27, RNA in situ)
- Pgrmc1 (progesterone receptor membrane component 1): (TS28, RNA in situ)
- Sostdc1 (sclerostin domain containing 1): (TS28, knock-in reporter) PMID:17943079; (TS28, knock-in reporter) PMID:25664690
- Anapc11 (anaphase promoting complex subunit 11): (TS27, RNA in situ)
- Vim (vimentin): (TS28, immunohistochemistry) PMID:35216141

Identifier: EMAPA:28393
Parent terms: part of renal distal tubule; part of cortical renal tubule of mature nephron group
